Disease: spondyloepimetaphyseal dysplasia, Li-Shao-Li type
Species: Homo sapiens
Database: Rat Genome Database disease ontology annotations
Description: A spondyloepimetaphyseal dysplasia that is characterized by childhood-onset defective skeletal development, including disproportionate short stature with relatively short lower limbs, limited joint flexion, premature osteoarthritis-like changes in weight-bearing joints, and low bone mass and that has material basis in heterozygous mutation in the CCN2 gene on chromosome 6q23.
Identifier: DOID:0051046
Synonyms: SEMDLSL
Parent terms: is a spondyloepimetaphyseal dysplasia
Evidence codes: IAGP association of genotype and phenotype

Genes annotated directly (1):
- CCN2 (cellular communication network factor 2): IAGP from OMIM
